Organism: Homo sapiens
Source: miEAA, NPInter mature

microRNAs (22):
- hsa-miR-422a
- hsa-miR-4644
- hsa-miR-4306
- hsa-miR-378d
- hsa-miR-376c-3p
- hsa-miR-378b
- hsa-miR-378e
- hsa-miR-4770
- hsa-miR-219a-5p
- hsa-miR-378h
- hsa-miR-200a-5p
- hsa-miR-340-5p
- hsa-miR-144-3p
- hsa-miR-378c
- hsa-miR-141-3p
- hsa-miR-378i
- hsa-miR-5590-3p
- hsa-miR-185-3p
- hsa-miR-425-5p
- hsa-miR-378a-5p
- hsa-miR-378f
- hsa-miR-142-3p

microRNA set: NONHSAG002087
